Organism: Bos taurus
Source: Gene Ontology annotations
Aspect: biological process
Evidence codes: IEA electronic annotation

Genes annotated directly (1):
- ABCA3 (ATP binding cassette subfamily A member 3): involved in, IEA

GO term: positive regulation of protein homooligomerization
Any process that activates or increases the frequency, rate or extent of protein homooligomerization.
Identifier: GO:0032464
Synonyms: up regulation of protein homooligomerization; up-regulation of protein homooligomerization; upregulation of protein homooligomerization
Parent terms: is a positive regulation of protein oligomerization; is a regulation of protein homooligomerization
Regulates: positively regulates protein homooligomerization
